protein kinase CK2 complex (GO:0005956)
Mus musculus, miEAA, GO Annotations indirect mature

microRNAs (2):
mmu-let-7b-5p mmu-miR-30e-5p
